Organism: Xenopus laevis
Source: Alliance of Genome Resources disease annotations
Evidence codes: IEA electronic annotation

Associated genes (2):
- shoc2.S (SHOC2 leucine-rich repeat scaffold protein S homeolog): implicated via orthology, IEA based on SHOC2 (Hsa)
- shoc2.L (SHOC2 leucine-rich repeat scaffold protein L homeolog): implicated via orthology, IEA based on SHOC2 (Hsa)

Further genes annotated to more specific terms (2):
ppp1cb.L, ppp1cb.S

Disease: Noonan syndrome-like disorder with loose anagen hair
A RASopathy that is characterized by macrocephaly, high forehead, wide-set eyes or hypertelorism, palpebral ptosis, and low-set and posteriorly rotated ears, pluckable, sparse, thin and slow-growing hair, frequent congenital heart defects, darkly pigmented skin with eczema or ichthyosis, short stature and developmental delay.
Identifier: DOID:0080691
Synonyms: Noonan-like syndrome with loose anagen hair
Parent terms: is a RASopathy; is a loose anagen hair syndrome; is a Noonan Like Syndrome
Child terms with annotated genes: Noonan syndrome-like disorder with loose anagen hair 1 (2); Noonan syndrome-like disorder with loose anagen hair 2 (2)
